# biosynthesis variant

Organism: Caenorhabditis elegans
Source: WormBase phenotype annotations
Further genes annotated only to more specific terms: 3647

Animals exhibit variations in the energy-requiring part of metabolism in which simpler substances are transformed into more complex ones compared to control.

Genes whose perturbation gives this phenotype (7):
- F19H8.7 (ncRNA): (RNAi) WBPaper00036280
- icl-1 (Malate synthase): (allele) WBPaper00049478
- tps-2 (Alpha,alpha-trehalose-phosphate synthase;Trehalose-6-phosphate phosphatase C-terminal domain-containing protein): (allele) WBPaper00053236; (RNAi) WBPaper00036280
- clk-1 (NADPH-dependent 3-demethoxyubiquinone 3-hydroxylase, mitochondrial): (allele) WBPaper00046786
- pugs-2 (ShKT domain-containing protein): (RNAi) WBPaper00036280
- tps-1 (Alpha,alpha-trehalose-phosphate synthase): (allele) WBPaper00053236; (RNAi) WBPaper00036280
- arl-3 (ADP-ribosylation factor-like protein 3): (RNAi) WBPaper00036280

Identifier: WBPhenotype:0001696
Parent terms: is a metabolic pathway variant
Child terms with annotated genes: gene expression variant (3644); chondroitin biosynthesis variant (5); heparan sulfate biosynthesis variant (7); lipid synthesis increased (3); phytochelatin synthesis deficient (1)
